cleavage furrow initiation defective early emb
Caenorhabditis elegans, WormBase phenotype annotations

Embryos exhibit defects in the formation of the groove in the cell surface near the old metaphase plate at the onset of cytokinesis.

Identifier: WBPhenotype:0001885
Parent terms: is a cleavage furrow defective early emb

Genes whose perturbation gives this phenotype (53):
- air-2 (Aurora/IPL1-related protein kinase 2): (RNAi) WBPaper00024200; (RNAi) WBPaper00029322
- arf-1 (ADP-ribosylation factor 1-like 2): (RNAi) WBPaper00024200
- arx-2 (Actin-related protein 2): (RNAi) WBPaper00024200
- atn-1 (Alpha-actinin, sarcomeric): (RNAi) WBPaper00024200
- atx-2 (Ataxin-2 homolog;Sm domain-containing protein): (RNAi) WBPaper00024200
- calu-1 (EF-hand domain-containing protein;Reticulocalbin-3): (RNAi) WBPaper00024200
- chc-1 (putative clathrin heavy chain 1): (RNAi) WBPaper00024200
- cnx-1 (Calnexin): (RNAi) WBPaper00024200
- copb-1 (Coatomer subunit beta): (RNAi) WBPaper00024200
- cpn-1 (Calponin-homology (CH) domain-containing protein): (RNAi) WBPaper00024200
- cyk-4 (Rac GTPase-activating protein 1): (RNAi) WBPaper00029322
- dyn-1 (Dynamin): (RNAi) WBPaper00024200
- ecps-1 (Proteasome component Ecm29 N-terminal domain-containing protein): (RNAi) WBPaper00024200
- enpl-1 (Endoplasmin homolog): (RNAi) WBPaper00024200
- esyt-2 (C2 domain-containing protein): (RNAi) WBPaper00024200
- F35A5.8 (BAR domain-containing protein;SH3 domain-containing GRB2-like protein B1): (RNAi) WBPaper00024200
- F56C9.12 (ncRNA): (RNAi) WBPaper00024200
- gdi-1 (Rab GDP dissociation inhibitor): (RNAi) WBPaper00024200
- gpr-1 (G-protein regulator 1): (RNAi) WBPaper00029322
- gpr-2 (G-protein regulator 2): (RNAi) WBPaper00029322
- gsp-2 (Serine/threonine-protein phosphatase PP1-beta): (RNAi) WBPaper00024200
- H31G24.1 (Basic proline-rich protein): (RNAi) WBPaper00024200
- ifa-1 (Intermediate filament protein A;Intermediate filament protein ifa-1): (RNAi) WBPaper00024200
- jac-1 (Fibronectin type-III domain-containing protein;Juxtamembrane domain-associated catenin): (RNAi) WBPaper00024200
- kel-8 (BACK domain-containing protein;BTB domain-containing protein;Kelch-like protein 8): (RNAi) WBPaper00024200
- klp-12 (Kinesin-like protein klp-12): (RNAi) WBPaper00024200
- klp-19 (Kinesin-like protein klp-19): (RNAi) WBPaper00024200
- let-502 (Rho-associated protein kinase let-502): (RNAi) WBPaper00024200
- mlc-4 (Myosin regulatory light chain): (RNAi) WBPaper00024200
- nmy-2 (Myosin-11): (RNAi) WBPaper00024200
- npp-20 (Protein SEC13 homolog): (RNAi) WBPaper00024200
- par-2 (RING-type domain-containing protein): (RNAi) WBPaper00029322
- par-3 (PDZ domain-containing protein;Partitioning defective protein 3): (RNAi) WBPaper00029322
- pes-7 (Calponin-homology (CH) domain-containing protein): (RNAi) WBPaper00024200
- pfn-1 (Profilin-1): (RNAi) WBPaper00024200
- plk-1 (Serine/threonine-protein kinase plk-1): (RNAi) WBPaper00024200
- plst-1 (Calponin-homology (CH) domain-containing protein): (RNAi) WBPaper00024200
- R09B5.11 (Facilitated glucose transporter homolog): (RNAi) WBPaper00024200
- rab-7 (Ras-related protein Rab-7a): (RNAi) WBPaper00024200
- rga-8 (Rho-GAP domain-containing protein): (RNAi) WBPaper00024200
- rig-4 (Protein sidekick homolog): (RNAi) WBPaper00024200
- rme-1 (Dynamin-type G domain-containing protein): (RNAi) WBPaper00024200
- scyl-1 (Protein kinase domain-containing protein): (RNAi) WBPaper00024200
- sec-3 (Exocyst complex component 1): (RNAi) WBPaper00024200
- sec-31 (WD_REPEATS_REGION domain-containing protein): (RNAi) WBPaper00024200
- snx-1 (PX domain-containing protein): (RNAi) WBPaper00024200
- swsn-6 (Actin-related protein 4): (RNAi) WBPaper00024200
- W03C9.5 (PTK2): (RNAi) WBPaper00024200
- Y57A10A.5 (SPK domain-containing protein): (RNAi) WBPaper00024200
- Y73B3B.1 (Calponin-homology (CH) domain-containing protein): (RNAi) WBPaper00024200
- Y73B3B.3 (Signal transduction histidine kinase): (RNAi) WBPaper00024200
- zen-4 (Kinesin-like protein): (RNAi) WBPaper00029322
- ZK632.18 (ncRNA): (RNAi) WBPaper00024200
